# cyclin-dependent protein kinase holoenzyme complex

Organism: Aspergillus nidulans FGSC A4
Source: Gene Ontology annotations
Aspect: cellular component
Evidence codes: IBA biological aspect of ancestor; IEA electronic annotation

Cyclin-dependent protein kinases (CDKs) are enzyme complexes that contain a kinase catalytic subunit associated with a regulatory cyclin partner.

Genes annotated directly (2):
- ANIA_09424 (cyclin-dependent protein kinase regulatory subunit CKS1): part of, IBA; IEA
- ANIA_06044 (cyclin-dependent serine/threonine protein kinase npkA): part of, IEA

Genes annotated directly: part of, IBA (14):
- ANIA_00453 (protein pclA)
- ANIA_01096 (protein clgA)
- ANIA_01867 (cyclin-dependent serine/threonine-protein kinase phoB)
- ANIA_02137 (cyclin family protein)
- ANIA_03755 (putative cyclin-dependent protein kinase complex component)
- ANIA_03795 (G1/S-specific cyclin)
- ANIA_04984 (putative cyclin-like protein (Clg1))
- ANIA_08261 (cyclin-dependent serine/threonine-protein kinase phoA)
- ANIA_10741 (putative cyclin-dependent protein kinase complex component)
- nimE (B-type cyclin nimE)
- nimX (cyclin-dependent serine/threonine-protein kinase nimX)
- phoB (protein pho80)
- ptkA
- ssn3 (cyclin-dependent serine/threonine protein kinase SSN3)

Further genes annotated to more specific terms (14):
ANIA_01668, ANIA_04283, ANIA_09436, ANIA_04981, ANIA_00138, ANIA_06312, ANIA_10640, ANIA_09091, ANIA_08201, kin28, ANIA_02211, ANIA_05569, ANIA_07015, ANIA_08190

Identifier: GO:0000307
Synonyms: CDK holoenzyme
Parent terms: is a serine/threonine protein kinase complex
Child terms with annotated genes: nuclear cyclin-dependent protein kinase holoenzyme complex (14)
